GTEx eQTL 2025
Organism: Homo sapiens
Source: Harmonizome
Significance values for all gene-SNP pairs testing likelihood that SNP affects gene expression

## chr6_110179152_C_G_b38
SNP on Chromosome 6 (Genotype Tissue Expression, rs73537927)
Genes: WASF1

## chr17_15973341_T_C_b38
SNP on Chromosome 17 (Genotype Tissue Expression, rs2779212)
Genes: ZSWIM7

## chr7_77008906_A_G_b38
SNP on Chromosome 7 (Genotype Tissue Expression, rs139866122)
Genes: SPDYE17

## chr3_44754557_G_C_b38
SNP on Chromosome 3 (Genotype Tissue Expression, rs3749199)
Genes: KIAA1143

## chr1_108199501_C_G_b38
SNP on Chromosome 1 (Genotype Tissue Expression, rs547364)
Genes: SLC25A24

## chr22_25457401_T_C_b38
SNP on Chromosome 22 (Genotype Tissue Expression, rs6423498)
Genes: CRYBB2

## chr14_77338062_C_T_b38
SNP on Chromosome 14 (Genotype Tissue Expression, rs2160838)
Genes: TMED8

## chr11_198986_T_C_b38
SNP on Chromosome 11 (Genotype Tissue Expression, rs4980320)
Genes: BET1L

## chr20_35388671_G_C_b38
SNP on Chromosome 20 (Genotype Tissue Expression, rs6088815)
Genes: UQCC1

## chr7_2372133_G_A_b38
SNP on Chromosome 7 (Genotype Tissue Expression, rs4719519)
Genes: EIF3B

## chr17_17836850_GC_G_b38
SNP on Chromosome 17 (Genotype Tissue Expression)
Genes: SREBF1

## chr2_219575996_A_C_b38
SNP on Chromosome 2 (Genotype Tissue Expression, rs10182701)
Genes: INHA, OBSL1

## chr6_31966595_C_T_b38
SNP on Chromosome 6 (Genotype Tissue Expression, rs454212)
Genes: SKIC2

## chr19_46471471_C_T_b38
SNP on Chromosome 19 (Genotype Tissue Expression, rs3760832)
Genes: PNMA8A, CCDC8

## chr7_129482033_G_A_b38
SNP on Chromosome 7 (Genotype Tissue Expression, rs35131522)
Genes: STRIP2

## chr17_75201592_C_A_b38
SNP on Chromosome 17 (Genotype Tissue Expression, rs4238979)
Genes: NUP85

## chr18_62156502_T_C_b38
SNP on Chromosome 18 (Genotype Tissue Expression, rs3851141)
Genes: PIGN

## chr14_50139716_T_C_b38
SNP on Chromosome 14 (Genotype Tissue Expression, rs12892681)
Genes: VCPKMT

## chr16_50076739_AC_A_b38
SNP on Chromosome 16 (Genotype Tissue Expression, rs56189455)
Genes: HEATR3

## chr16_77210282_T_G_b38
SNP on Chromosome 16 (Genotype Tissue Expression, rs59418549)
Genes: SYCE1L

## chr6_26583138_C_T_b38
SNP on Chromosome 6 (Genotype Tissue Expression, rs9467805)
Genes: ZNF322

## chr3_66240814_T_C_b38
SNP on Chromosome 3 (Genotype Tissue Expression, rs144143300)
Genes: SLC25A26

## chr19_57452580_G_C_b38
SNP on Chromosome 19 (Genotype Tissue Expression, rs4801484)
Genes: ZNF772

## chrX_944002_A_G_b38
SNP on Chromosome X (Genotype Tissue Expression, rs28371394)
Genes: SHOX

## chr16_4465144_A_C_b38
SNP on Chromosome 16 (Genotype Tissue Expression, rs7206782)
Genes: NMRAL1

## chr3_48994772_G_C_b38
SNP on Chromosome 3 (Genotype Tissue Expression, rs4072859)
Genes: WDR6

## chr3_48333944_C_T_b38
SNP on Chromosome 3 (Genotype Tissue Expression, rs11713476)
Genes: ZNF589

## chr19_32873959_C_T_b38
SNP on Chromosome 19 (Genotype Tissue Expression, rs75733847)
Genes: SLC7A9

## chr16_71799755_G_C_b38
SNP on Chromosome 16 (Genotype Tissue Expression, rs7204118)
Genes: PHLPP2

## chr9_137109889_T_C_b38
SNP on Chromosome 9 (Genotype Tissue Expression, rs11145996)
Genes: MAN1B1

